Organism: Homo sapiens
Source: ChEA3 tissue library, endocrine glands
Content: genes co-expressed with the factor in samples of this tissue

Co-expressed genes (300):
GPNMB, LBP, MAGEC2, MAGEA12, RP11-272L13.4, RP3-407E4.4, ZNF680P1, CD70, AC073091.2, MAGEA9B, MYH13, MCM7, MAGEA1, SUCLA2P2, DYRK3, VDAC1P12, RP11-959I15.1, PCSK1, EGFL6, PAGE2, TET1P1, RP11-30H9.1, GNAT3, GCNT1P2, HAPLN1,
SOCS4, CSAG1, OTOGL, MTPN, NCR3LG1, RBL1, SRPK2, IFRD1, STRIP2, HDGFL1, CRYZP1, KRT18P54, RP11-1070B7.2, RP4-814D15.1, ONECUT2, CFHR3, MAGEA2B, RAB8B, NAMPTP1, ZNF887P, RP11-330M2.4, YWHAG, RALGAPA1P1, SHOX2, PTGS2,
GPR3, MAGEA3, FERMT2, AC004980.10, AMD1, HIF1A, VCX3B, HNRNPA1P29, ZNF367, PTGER2, CEND1, PAGE5, HACD2, TRPC4, ZBTB11, TFRC, PRL, RP11-272L13.2, KRT12, OBP2A, GNG12, CDC42, TSPAN8, FAM111B, RP11-335E8.1,
H2AC15, EZH2, LAMP2, AC012497.2, BAZ1B, MRPS18BP2, MUSK, AC138623.1, RP11-406H23.5, ZNF625-ZNF20, DTL, NAMPT, RP1-106C24.1, DSCR8, MAGEA2, MYH4, ULBP3, THAP12P3, HEPACAM2, RBM24, OR52E6, MTND4P32, KRT75, VCX3A, RCOR1,
PAICSP1, AP1S2, RP11-560A7.1, PNP, CTD-2561J22.2, FAP, RP11-225N10.3, RP11-156P1.2, VMA21, MKLN1, DSCR4, ARF1P3, COX6A1P2, AC126365.1, HRK, CPD, ZNF441, PVR, SLC6A8, ZNF433, RRAGD, CYCS, SLC19A2, KRTAP19-1, ATAD2,
ZNF730, ADCY8, COX7B2, SYT1, AKAP9, AC009022.1, HASPIN, NDUFB8P1, SEPTIN7P6, C9orf153, ZNF844, NF1P4, H4C14, EPHA5, RP11-447G11.1, AL022344.2, PPP1R3C, HES4, YES1, H2BC17, CDK2, RP11-680G24.4, CTDSPL2, ARHGAP5, CDC25A,
RP11-235P11.1, SGPP1, WDR76, FANCB, RPL21P121, AHR, NUP58, PCDH10, TMEM196, H2BP1, RHEB, ZNF146, RP11-601H16.1, AC002075.3, H2AC16, RIMBP3C, CXADR, MDFIC, CYCSP39, NCAPG2, E2F1, TRIM9, HELLS, C4orf46, WNT16,
SLC39A14, NUFIP2, PTAR1, ZNF627, TAF9, MMP16, RP11-39C10.1, RAD17P2, CTBP2P8, EIF4A2P2, CTD-2269E23.2, DUTP2, PSMD8, OR52E5, H2AC11, XRCC2, CXCL2, RNF17, RLIM, FSTL5, HMGB1P14, RP11-753G20.2, RHOQP1, TXNDC16, RP11-259G18.2,
XRCC3, SMURF1, MCM10, SAR1A, PPM1AP1, INTS4P2, RP11-403B2.10, NPAT, ZNF398, MTND5P26, SDCBP, CHD1, SLC25A1P5, MAD2L2, SERPINB2, RP11-339A11.1, GARRE1, ODC1, OR8G3, HPRT1P1, CGA, AC024162.2, CSAG4, ARRDC3, H3C3,
HIGD2B, NEU1, ARL5B, IBSP, OR2L1P, CABLES2, HOXA11, VGF, IL23R, CTD-2540L5.9, RP3-406C18.2, RP11-74D7.1, H4C4, CLDND1, PDE12, ZNF878, RAB9BP1, NUP153, GLULP6, OR2W6P, ARRDC4, TNFAIP6, EREG, DBF4P1, FANCA,
PCDH20, RASAL2, DONSON, RFPL4AP3, BAG4, FBXO32, POLR3D, WDR49, CTC-429C10.7, ZNF184, H1-1, PAQR3, ATP6V1D, MAGEA10, LCORL, RP11-757C15.4, RP11-524C21.1, PEX13, OR8G5, TWSG1, CEP152, IL19, NBPF26, CDK6, TNC,
TIPARP, BRI3, RPS6KA3, ZNF473, KLHDC10, H2BC12L, INSYN2A, RP11-1070B7.3, ZNF44, KLHL26, ZNF625, H3C7, PHB1P12, PTBP3, CH17-39B16.2, RP11-673E1.3, CTD-3233P19.8, ZNF695, OR8F1P, ZNF700, MSH4, RPSAP13, NDUFAF4P2, LIN54, ZNF443

Transcription factor: ISL2 (ISL LIM homeobox 2)
